# response to psychosocial stress

Organism: Homo sapiens
Source: Gene Ontology annotations
Aspect: biological process
Evidence codes: IEA electronic annotation; TAS traceable author statement

Any process that results in a change in state or activity of a cell or an organism (in terms of movement, secretion, enzyme production, gene expression, etc.) as a result of exposure to aversive or demanding psychological and social conditions that tax or exceed the behavioral resources of the organism.

Genes annotated directly (4):
- ADRB2 (adrenoceptor beta 2): involved in, TAS (has input GRIN1; part of response to psychosocial stress) PMID:20395454
- PRKCG (protein kinase C gamma): involved in, IEA
- GRIA1 (glutamate ionotropic receptor AMPA type subunit 1): involved in, IEA
- GLP1R (glucagon like peptide 1 receptor): involved in, IEA

Identifier: GO:1990911
Parent terms: is a multicellular organismal response to stress
